# GOCC_ENZYME_ACTIVATOR_COMPLEX

Organism: Homo sapiens
Source: MSigDB 2026.2.Hs, GO cellular component

enzyme activator complex

Members (14):
- FLCN (folliculin)
- FNIP1 (folliculin interacting protein 1)
- FNIP2 (folliculin interacting protein 2)
- GNB5 (G protein subunit beta 5)
- LAMTOR1 (late endosomal/lysosomal adaptor, MAPK and MTOR activator 1)
- LAMTOR2 (late endosomal/lysosomal adaptor, MAPK and MTOR activator 2)
- LAMTOR3 (late endosomal/lysosomal adaptor, MAPK and MTOR activator 3)
- LAMTOR4 (late endosomal/lysosomal adaptor, MAPK and MTOR activator 4)
- LAMTOR5 (late endosomal/lysosomal adaptor, MAPK and MTOR activator 5)
- PCNA (proliferating cell nuclear antigen)
- PSMC3IP (PSMC3 interacting protein)
- RRAGA (Ras related GTP binding A)
- RRAGC (Ras related GTP binding C)
- SLC38A9 (solute carrier family 38 member 9)

Exact source: GO:0150005
